GO term: protein homotetramerization
Species: Macaca mulatta
Database: Gene Ontology annotations
Description: The formation of a protein homotetramer, a macromolecular structure consisting of four noncovalently associated identical subunits.
Identifier: GO:0051289
Synonyms: protein homotetramer assembly; protein homotetramer biosynthesis; protein homotetramer biosynthetic process; protein homotetramer formation
Parent terms: is a protein homooligomerization; is a protein tetramerization
Aspect: biological process
Evidence codes: IEA electronic annotation; ISS sequence or structural similarity

Genes annotated directly (1):
- KCNJ2 (potassium inwardly rectifying channel subfamily J member 2): involved in, IEA; ISS

Genes annotated directly: involved in, IEA (49):
- PKD2L1 (polycystin 2 like 1, transient receptor potential cation channel)
- CRTC1 (CREB regulated transcription coactivator 1)
- UPB1 (beta-ureidopropionase 1)
- AQP4 (aquaporin 4)
- SOD2 (superoxide dismutase 2)
- EVL (Enah/Vasp-like)
- KCNN4 (potassium calcium-activated channel subfamily N member 4)
- AQP10 (aquaporin 10)
- SSBP1 (single stranded DNA binding protein 1)
- APPL2 (adaptor protein, phosphotyrosine interacting with PH domain and leucine zipper 2)
- AQP2 (aquaporin 2)
- GRIA3 (glutamate ionotropic receptor AMPA type subunit 3)
- CTH (cystathionine gamma-lyase)
- B2M (beta-2-microglobulin)
- TDO2 (tryptophan 2,3-dioxygenase)
- VASP (vasodilator stimulated phosphoprotein)
- HPRT1 (hypoxanthine phosphoribosyltransferase 1)
- GLS (glutaminase)
- DNM1 (dynamin 1)
- HSD17B10 (hydroxysteroid 17-beta dehydrogenase 10)
- ALDH9A1 (aldehyde dehydrogenase 9 family member A1)
- SHMT1 (serine hydroxymethyltransferase 1)
- TRPA1 (transient receptor potential cation channel subfamily A member 1)
- ALDH1A2 (aldehyde dehydrogenase 1 family member A2)
- ICAM5 (intercellular adhesion molecule 5)
- MCOLN1 (mucolipin TRP cation channel 1)
- ACACA (acetyl-CoA carboxylase alpha)
- TRPM7 (transient receptor potential cation channel subfamily M member 7)
- ACACB (acetyl-CoA carboxylase beta)
- ME1 (malic enzyme 1)
- APIP (APAF1 interacting protein)
- KCNT1 (potassium sodium-activated channel subfamily T member 1)
- CRTC3 (CREB regulated transcription coactivator 3)
- TK1 (thymidine kinase 1)
- ITPR1 (inositol 1,4,5-trisphosphate receptor type 1)
- HCN1 (hyperpolarization activated cyclic nucleotide gated potassium channel 1)
- USP16 (ubiquitin specific peptidase 16)
- CRTC2 (CREB regulated transcription coactivator 2)
- SAMHD1 (SAM and HD domain containing deoxynucleoside triphosphate triphosphohydrolase 1)
- THG1L (tRNA-histidine guanylyltransferase 1 like)
- TRPM4 (transient receptor potential cation channel subfamily M member 4)
- SYCP1 (synaptonemal complex protein 1)
- TRPM2 (transient receptor potential cation channel subfamily M member 2)
- SHMT2 (serine hydroxymethyltransferase 2)
- ALDH1A3 (aldehyde dehydrogenase 1 family member A3)
- CBR4 (carbonyl reductase 4)
- ITPR3 (inositol 1,4,5-trisphosphate receptor type 3)
- MAT1A (methionine adenosyltransferase 1A)
- PKD2 (polycystin 2, transient receptor potential cation channel)
